Disease: polycystic liver disease 4
Species: Xenopus tropicalis
Database: Alliance of Genome Resources disease annotations
Description: A liver disease characterized by adult-onset of liver cysts arising from the bile duct epithelium that has material basis in heterozygous mutation in the LRP5 gene on chromosome 11q13.
Identifier: DOID:0060977
Synonyms: PCLD4; polycystic liver disease 4 with or without kidney cysts
Parent terms: is a polycystic liver disease
Evidence codes: IEA electronic annotation

Associated genes (1):
- lrp5 (LDL receptor related protein 5): implicated via orthology, IEA based on LRP5 (Hsa)
